Organism: Homo sapiens
Source: Harmonizome dataset DisGeNET Gene-Phenotype Associations
Set type: phenotype
Association: gene-phenotype associations curated from genetic association studies
Measurement: genetic association by data aggregation from genome-wide association and other genetic association studies

Genes (13):
- ALG12 (ALG12 alpha-1,6-mannosyltransferase)
- CLCNKB (chloride voltage-gated channel Kb)
- COG1 (component of oligomeric golgi complex 1)
- HAAO (3-hydroxyanthranilate 3,4-dioxygenase)
- KDM6A (lysine demethylase 6A)
- KMT2D (lysine methyltransferase 2D)
- RAP1A (RAP1A, member of RAS oncogene family)
- RAP1B (RAP1B, member of RAS oncogene family)
- RIPPLY2 (ripply transcriptional repressor 2)
- SIX6 (SIX homeobox 6)
- SOX2 (SRY-box transcription factor 2)
- SOX5 (SRY-box transcription factor 5)
- TBX6 (T-box transcription factor 6)

Set: Butterfly Vertebrae
In the orthopedic and radiological literature, sagittally cleft vertebra is generally known as a butterfly vertebra. (Human Phenotype Ontology, HP_0003316)
Link: https://www.disgenet.org/browser/0/1/0/C1844752
